Organism: Candida dubliniensis CD36
Source: Gene Ontology annotations
Aspect: molecular function
Evidence codes: IEA electronic annotation

Genes annotated directly (2):
- CD36_11640: enables, IEA
- RRP6: enables, IEA

Further genes annotated to more specific terms (3):
CCR4, POP2, MRE11

GO term: 3'-5' exonuclease activity
Catalysis of the hydrolysis of ester linkages within nucleic acids by removing nucleotide residues from the 3' end.
Identifier: GO:0008408
Synonyms: 3'-5'-exonuclease activity
Parent terms: is a exonuclease activity
Child terms with annotated genes: 3'-5'-RNA exonuclease activity (2); 3'-5'-DNA exonuclease activity (1)
